E2F1 (E2F transcription factor 1) (part 6 of 8)
Homo sapiens, GTRD 20.06

Method: at least one ChIP-seq meta-cluster of the factor in the promoter, -1000 to +100 bp from the transcription start site

Bound genes, continued:
LOC102724087 LOC102724135 LOC102724159 LOC102724220 LOC102724323 LOC102724594 LOC102724710 LOC102724877 LOC102724929 LOC105274304 LOC105369147 LOC105369167 LOC105369306 LOC105369515 LOC105369728 LOC105369885 LOC105369908 LOC105370024 LOC105370061 LOC105370103 LOC105370489 LOC105370532 LOC105370764 LOC105370777 LOC105370792
LOC105370802 LOC105370921 LOC105370941 LOC105370947 LOC105370969 LOC105371046 LOC105371062 LOC105371083 LOC105371143 LOC105371200 LOC105371240 LOC105371430 LOC105371508 LOC105371574 LOC105371597 LOC105371773 LOC105371789 LOC105371899 LOC105371956 LOC105371993 LOC105372068 LOC105372126 LOC105372143 LOC105372165 LOC105372253
LOC105372295 LOC105372321 LOC105372424 LOC105372430 LOC105372435 LOC105372441 LOC105372480 LOC105372703 LOC105372705 LOC105372710 LOC105372725 LOC105372988 LOC105373418 LOC105373496 LOC105373888 LOC105373974 LOC105374114 LOC105374235 LOC105374308 LOC105374328 LOC105374593 LOC105374655 LOC105374796 LOC105374971 LOC105375635
LOC105375753 LOC105375781 LOC105375971 LOC105375977 LOC105375992 LOC105376060 LOC105376713 LOC105376805 LOC105376944 LOC105377134 LOC105377155 LOC105377203 LOC105377261 LOC105377329 LOC105377603 LOC105377730 LOC105378482 LOC105378798 LOC105378933 LOC105379109 LOC105379311 LOC105379327 LOC107984010 LOC107984195 LOC107984399
LOC107984643 LOC107984851 LOC107984948 LOC107985020 LOC107985101 LOC107985532 LOC107985535 LOC107985792 LOC107986277 LOC107986281 LOC107986777 LOC107986837 LOC107986951 LOC112267992 LOC112268136 LOC112268162 LOC112268173 LOC112268270 LOC115308161 LOC121627959 LOC122455340 LOC122526780 LOC124900188 LOC124900192 LOC124900193
LOC124900202 LOC124900217 LOC124900257 LOC124900268 LOC124900275 LOC124900299 LOC124900305 LOC124900306 LOC124900316 LOC124900322 LOC124900339 LOC124900351 LOC124900364 LOC124900372 LOC124900375 LOC124900378 LOC124900414 LOC124900421 LOC124900425 LOC124900430 LOC124900440 LOC124900473 LOC124900501 LOC124900516 LOC124900524
LOC124900527 LOC124900529 LOC124900559 LOC124900560 LOC124900637 LOC124900838 LOC124901189 LOC124901355 LOC124901405 LOC124901449 LOC124901505 LOC124901507 LOC124901582 LOC124901619 LOC124901990 LOC124902108 LOC124902280 LOC124902439 LOC124902453 LOC124902571 LOC124902629 LOC124902769 LOC124902824 LOC124902860 LOC124902923
LOC124903031 LOC124903037 LOC124903372 LOC124903398 LOC124903523 LOC124903629 LOC124903667 LOC124903670 LOC124903750 LOC124903770 LOC124903852 LOC124903931 LOC124903956 LOC124904039 LOC124904048 LOC124904072 LOC124904137 LOC124904140 LOC124904154 LOC124904411 LOC124904522 LOC124904535 LOC124904542 LOC124904544 LOC124904546
LOC124904553 LOC124904613 LOC124904631 LOC124904634 LOC124904642 LOC124904686 LOC124904695 LOC124904767 LOC124904795 LOC124904812 LOC124904890 LOC124904917 LOC124904975 LOC124904984 LOC124905013 LOC124905119 LOC124905134 LOC124905176 LOC124905258 LOC124905265 LOC124905349 LOC124906144 LOC124906209 LOC124906685 LOC124906712
LOC124906892 LOC124907725 LOC124907878 LOC124907880 LOC124907890 LOC124908064 LOC124909376 LOC127814295 LOC153910 LOC196469 LOC283038 LOC284788 LOC286177 LOC375196 LOC388282 LOC389199 LOC389602 LOC390251 LOC390332 LOC391674 LOC391711 LOC400622 LOC401442 LOC442497 LOC642361
LOC645405 LOC645967 LOC646012 LOC646506 LOC646548 LOC647132 LOC729732 LOC730098 LOC730338 LOC730668 LOC791091 LOC93429 LOC93463 LOH12CR2 LONP1 LONP2 LONRF1 LONRF2P1 LONRF3 LOX LOXHD1 LOXL1 LOXL1-AS1 LOXL2 LOXL2-AS1
LOXL3 LOXL4 LPAR1 LPAR2 LPAR3 LPAR4 LPAR6 LPCAT1 LPCAT2 LPCAT2BP LPCAT3 LPCAT4 LPGAT1 LPGAT1-AS1 LPIN1 LPIN2 LPIN3 LPO LPP LPP-AS2 LPXN LRAT LRATD1 LRATD2 LRBA
LRCH1 LRCH3 LRCH4 LRFN2 LRFN3 LRFN4 LRFN5 LRGUK LRIF1 LRIG1 LRIG2 LRIG2-DT LRIG3 LRIG3-DT LRMDA LRP1 LRP1-AS LRP10 LRP11 LRP11-AS1 LRP12 LRP1B LRP2BP LRP3 LRP4
LRP4-AS1 LRP5 LRP5L LRP6 LRP8 LRPAP1 LRPPRC LRR1 LRRC1 LRRC10B LRRC14 LRRC14B LRRC15 LRRC2 LRRC2-AS1 LRRC20 LRRC23 LRRC24 LRRC26 LRRC27 LRRC28 LRRC3 LRRC3-DT LRRC32 LRRC34
LRRC36 LRRC37A11P LRRC37A3 LRRC37A5P LRRC37A6P LRRC37A7P LRRC37B LRRC4 LRRC40 LRRC41 LRRC42 LRRC43 LRRC45 LRRC46 LRRC47 LRRC49 LRRC4C LRRC51 LRRC52 LRRC56 LRRC57 LRRC58 LRRC59 LRRC61 LRRC63
LRRC69 LRRC7 LRRC71 LRRC74A LRRC74B LRRC75A LRRC75B LRRC78P LRRC8A LRRC8B LRRC8C LRRC8C-DT LRRC8D LRRC8E LRRC9 LRRCC1 LRRD1 LRRFIP1 LRRFIP2 LRRIQ1 LRRIQ3 LRRIQ4 LRRK1 LRRK2 LRRN1
LRRN2 LRRTM1 LRRTM2 LRRTM3 LRSAM1 LRTM3 LRWD1 LSAMP LSG1 LSM1 LSM10 LSM11 LSM12 LSM14A LSM14B LSM2 LSM3 LSM4 LSM5 LSM6 LSM7 LSM8 LSMEM1 LSP1 LSP1P4
LSR LSS LTA4H LTAP1 LTB4R LTB4R2 LTBP1 LTBP2 LTBP3 LTBP4 LTBR LTC4S LTF LTK LTN1 LTO1 LTV1 LUC7L LUC7L2 LUC7L3 LUCAT1 LURAP1 LURAP1L LUZP1 LUZP2
LVRN LXN LY6E LY6G5C LY6G6F LY6G6F-LY6G6D LY6H LY6K LY6S-AS1 LY75 LY75-CD302 LYAR LYL1 LYN LYNX1 LYPD1 LYPD3 LYPD5 LYPD6 LYPD6B LYPLA1 LYPLA2 LYPLAL1 LYPLAL1-DT LYRM1
LYRM2 LYRM4 LYRM7 LYRM9 LYSET LYSMD1 LYSMD2 LYSMD3 LYSMD4 LYST LYZL6 LZIC LZTFL1 LZTR1 LZTS1 LZTS1-AS1 LZTS2 LZTS3 M1AP M6PR MAB21L3 MACC1 MACC1-OT1 MACF1 MACIR
MACO1 MACROD1 MACROD2 MACROH2A1 MACROH2A2 MAD1L1 MAD2L1 MAD2L1BP MAD2L2 MADCAM1 MADD MAEA MAEL MAF MAF1 MAFA MAFB MAFF MAFG MAFK MAFTRR MAG MAGEA1 MAGEA10 MAGEA12
MAGEA8 MAGEB1 MAGEB2 MAGED1 MAGED2 MAGEE1 MAGEF1 MAGEH1 MAGI1 MAGI1-IT1 MAGI2 MAGI2-AS3 MAGI3 MAGIX MAGOH MAGOH-DT MAGOHB MAGT1 MAHAC MAIP1 MAJIN MAK MAK16 MAL2 MALAT1
MALL MALRD1 MALSU1 MALT1 MALT1-AS1 MAMDC2 MAMDC2-AS1 MAMDC4 MAML1 MAML2 MAML3 MAMLD1 MAMSTR MAN1A1 MAN1A2 MAN1B1 MAN1B1-DT MAN1C1 MAN2A1 MAN2A2 MAN2B1 MAN2B2 MAN2C1 MANBA MANBAL
MANCR MANEA MANEA-DT MANEAL MANF MANSC1 MAOA MAP1A MAP1B MAP1LC3A MAP1LC3B MAP1LC3B2 MAP1S MAP2 MAP2K1 MAP2K2 MAP2K3 MAP2K4 MAP2K4P1 MAP2K5 MAP2K5-DT MAP2K6 MAP2K7 MAP3K1 MAP3K10
MAP3K11 MAP3K12 MAP3K13 MAP3K14 MAP3K15 MAP3K2 MAP3K2-DT MAP3K20 MAP3K21 MAP3K3 MAP3K4 MAP3K4-AS1 MAP3K5 MAP3K6 MAP3K7 MAP3K7CL MAP3K8 MAP3K9 MAP3K9-DT MAP4 MAP4K1 MAP4K1-AS1 MAP4K2 MAP4K3 MAP4K3-DT
MAP4K4 MAP4K5 MAP6 MAP6D1 MAP7 MAP7-AS1 MAP7D1 MAP7D3 MAP9 MAPDA MAPK1 MAPK10 MAPK11 MAPK12 MAPK13 MAPK14 MAPK15 MAPK1IP1L MAPK3 MAPK4 MAPK6 MAPK6-DT MAPK7 MAPK8 MAPK8IP1
MAPK8IP2 MAPK8IP3 MAPK8IP3-AS1 MAPK9 MAPK9-DT MAPKAP1 MAPKAPK2 MAPKAPK3 MAPKAPK5 MAPKAPK5-AS1 MAPKBP1 MAPRE1 MAPRE2 MAPRE3 MAPT MAPT-IT1 MARCHF1 MARCHF10 MARCHF10-AS1 MARCHF10-DT MARCHF11 MARCHF2 MARCHF3 MARCHF4 MARCHF5
MARCHF6 MARCHF6-DT MARCHF7 MARCHF8 MARCHF9 MARCKS MARCKSL1 MARCO MARCOL MARF1 MARK1 MARK2 MARK2P5 MARK3 MARK4 MARS1 MARS2 MARVELD1 MARVELD2 MARVELD3 MASCRNA MASP1 MAST1 MAST2 MAST3
MAST4 MASTL MAT2A MAT2B MATCAP1 MATCAP2 MATK MATN1 MATN1-AS1 MATN2 MATN3 MATN4 MATR3 MAU2 MAVS MAX MAZ MB MB21D2 MBD1 MBD2 MBD3 MBD3L1 MBD4 MBD5
MBD6 MBIP MBL1P MBLAC1 MBLAC2 MBNL1 MBNL2 MBNL3 MBOAT1 MBOAT2 MBOAT7 MBP MBTD1 MBTPS1 MBTPS2 MC3R MC4R MC5R MCAM MCAT MCC MCCC1 MCCC2 MCEE MCEMP1
MCF2L MCF2L2 MCF2L2P1 MCFD2 MCIDAS MCL1 MCM10 MCM2 MCM3 MCM3AP MCM3AP-AS1 MCM4 MCM5 MCM6 MCM7 MCM8 MCM8-AS1 MCM9 MCMBP MCMDC2 MCOLN1 MCOLN2 MCOLN3 MCPH1 MCPH1-DT
MCRIP1 MCRIP2 MCRS1 MCTP1 MCTP2 MCTS1 MCTS2 MCU MCUB MCUR1 MDC1 MDFI MDFIC MDGA1 MDGA2 MDH1 MDH1B MDH2 MDK MDM2 MDM4 MDN1 MDP1 ME1 ME2
ME3 MEA1 MEAF6 MEAK7 MECOM MECP2 MECR MED1 MED10 MED11 MED12 MED12L MED13 MED13L MED14 MED15 MED15P6 MED16 MED17 MED18 MED19 MED20 MED21 MED22 MED23
MED24 MED25 MED26 MED27 MED28 MED28-DT MED29 MED30 MED31 MED4 MED6 MED7 MED8 MED9 MEF2A MEF2C MEF2C-AS1 MEF2C-AS2 MEF2D MEG3 MEGF10 MEGF11 MEGF6 MEGF8 MEGF9
MEI1 MEI4 MEIG1 MEIOB MEIOC MEIS1 MEIS1-AS2 MEIS2 MEIS3 MELK MELTF MELTF-AS1 MEMO1 MEMO1P4 MEN1 MEOX2 MEP1B MEPCE MERTK MESD MESP1 MEST MESTIT1 MESTP3 MET
METAP1 METAP1D METAP2 Metazoa_SRP METRN METRNL METTL1 METTL13 METTL14 METTL14-DT METTL15 METTL16 METTL17 METTL18 METTL21A METTL21EP METTL22 METTL23 METTL24 METTL25 METTL25B METTL26 METTL27 METTL2A METTL2B
METTL3 METTL4 METTL5 METTL6 METTL8 METTL9 MEX3A MEX3B MEX3C MEX3D MFAP1 MFAP2 MFAP3 MFAP4 MFF MFF-DT MFGE8 MFHAS1 MFN1 MFN2 MFNG MFSD1 MFSD11 MFSD12 MFSD2A
MFSD6 MFSD6L MFSD8 MGA MGARP MGAT1 MGAT2 MGAT3 MGAT4A MGAT4B MGAT4C MGAT4EP MGAT5 MGAT5B MGC16275 MGLL MGME1 MGMT MGP MGRN1 MGST1 MGST2 MGST3 MHENCR MIA2
MIA2-AS1 MIA3 MIAT MIATNB MIB1 MIB2 MICA MICAL1 MICAL2 MICAL3 MICALL1 MICALL2 MICB MICOS10 MICOS10-DT MICOS13 MICU1 MICU2 MICU3 MID1 MID1IP1 MID2 MIDEAS MIDEAS-AS1 MIDN
MIEF1 MIEF2 MIEN1 MIER1 MIER2 MIER3 MIF MIF4GD MIF4GD-DT MIGA1 MIGA2 MIIP MILIP MILR1 MIMS1 MIMS2 MIMT1 MINAR1 MINCR MINDY1 MINDY2 MINDY2-DT MINDY3 MINDY4 MINK1
MINPP1 MIOS MIOX MIP MIPEP MIPEPP3 MIPOL1 MIR100HG MIR103B2 MIR1207 MIR1208 MIR1224 MIR1228 MIR122HG MIR1231 MIR1245B MIR1250 MIR1255B2 MIR1258 MIR125B1 MIR1261 MIR1273C MIR1284 MIR1289-1 MIR129-2
MIR1302-3 MIR130A MIR130AHG MIR132 MIR133A1HG MIR1343 MIR137HG MIR138-1 MIR141 MIR142HG MIR1470 MIR1471 MIR148A MIR152 MIR153-1 MIR153-2 MIR1538 MIR155HG MIR16-2 MIR17HG MIR181A2HG MIR190A MIR190B MIR191 MIR1915
MIR1915HG MIR193A MIR193B MIR193BHG MIR194-1 MIR194-2HG MIR199A1 MIR199A2 MIR200A MIR200C MIR200CHG MIR203A MIR205HG MIR210 MIR210HG MIR211 MIR2113HG MIR2117HG MIR212 MIR219A1 MIR221 MIR222 MIR2276 MIR22HG MIR23A
MIR26A1 MIR27A MIR299 MIR301B MIR30A MIR30B MIR30E MIR3124 MIR3128 MIR3131 MIR3132 MIR3137 MIR3142HG MIR3143 MIR3147 MIR3147HG MIR3150BHG MIR3153 MIR3154 MIR3155A MIR3165 MIR3168 MIR3174 MIR3178 MIR3180-4
MIR3180-5 MIR3181 MIR3185 MIR3188 MIR3189 MIR3190 MIR3192 MIR3193 MIR3195 MIR3196 MIR3197 MIR3199-2 MIR31HG MIR320A MIR324 MIR331 MIR339 MIR33A MIR33B MIR345 MIR34AHG MIR34C MIR3611 MIR3613 MIR3617
MIR3619 MIR362 MIR3621 MIR3622B MIR3646 MIR3649 MIR3659HG MIR365BHG MIR3661 MIR3662 MIR3663 MIR3664 MIR3665 MIR3667 MIR3678 MIR3681HG MIR3684 MIR369 MIR372 MIR373 MIR375 MIR378A MIR378D2HG MIR3909 MIR3912
MIR3913-1 MIR3920 MIR3922 MIR3925 MIR3928 MIR3936HG MIR3939 MIR3942 MIR3944 MIR3973 MIR3976HG MIR409 MIR411 MIR412 MIR425 MIR4251 MIR4252 MIR4255 MIR4256 MIR4258 MIR4259 MIR4263 MIR4264 MIR4279 MIR4280
MIR429 MIR4294 MIR4296 MIR4307HG MIR4314 MIR4322 MIR4323 MIR4324 MIR4328 MIR4418 MIR4425 MIR4428 MIR4434 MIR4449 MIR4453HG MIR4458HG MIR4466 MIR4470 MIR4477A MIR4479 MIR4482 MIR4487 MIR4488 MIR4491 MIR4492
MIR4497 MIR449C MIR4500 MIR4500HG MIR4503 MIR4505 MIR4508 MIR4511 MIR4512 MIR4513 MIR4515 MIR4518 MIR4519 MIR4520-2 MIR4521 MIR4522 MIR4525 MIR4526 MIR4530 MIR4531 MIR4535 MIR4536-1 MIR4540 MIR4634 MIR4638
MIR4644 MIR4645 MIR4650-1 MIR4656 MIR4663 MIR4664 MIR4665 MIR4669 MIR4672 MIR4674 MIR4677 MIR4678 MIR4695 MIR4701 MIR4708 MIR4710 MIR4716 MIR4717 MIR4718 MIR4725 MIR4726 MIR4727 MIR4733 MIR4733HG MIR4734
MIR4736 MIR4743 MIR4746 MIR4754 MIR4757 MIR4766 MIR4767 MIR4776-2 MIR4783 MIR4787 MIR4795 MIR4798 MIR4802 MIR489 MIR496 MIR4999 MIR500A MIR5087 MIR5088 MIR5089 MIR5091 MIR5093 MIR510 MIR511 MIR517A
MIR5188 MIR5191 MIR519C MIR520E MIR521-2 MIR541 MIR544A MIR548AL MIR548AM MIR548AO MIR548AW MIR548C MIR548H3 MIR548H5 MIR548Z MIR5588 MIR5591 MIR563 MIR567 MIR5684 MIR5689 MIR5689HG MIR5691 MIR5692A2 MIR5693
MIR5694 MIR5695 MIR5696 MIR570 MIR5700 MIR5708 MIR574 MIR576 MIR5787 MIR583 MIR584 MIR589 MIR592 MIR595 MIR6068 MIR6070 MIR6080 MIR6081 MIR6089 MIR6090 MIR6131 MIR615 MIR616 MIR618 MIR625
MIR633 MIR635 MIR638 MIR648 MIR6508 MIR6512 MIR656 MIR659 MIR661 MIR670 MIR6715A MIR6720 MIR6731 MIR6736 MIR6737 MIR6738 MIR6740 MIR6747 MIR6752 MIR6762 MIR6769B MIR6775 MIR6776 MIR6777 MIR6781
MIR6784 MIR6790 MIR6803 MIR6811 MIR6815 MIR6821 MIR6835 MIR6853 MIR6860 MIR6880 MIR6888 MIR6892 MIR7-3 MIR7-3HG MIR7111 MIR7153 MIR7155 MIR7160 MIR759 MIR760 MIR762 MIR762HG MIR770 MIR7845 MIR7854
MIR7856 MIR7974 MIR7977 MIR8053 MIR8056 MIR8059 MIR8074 MIR8075 MIR885 MIR887 MIR9-1HG MIR9-3HG MIR933 MIR941-1 MIR941-2 MIR941-3 MIR941-4 MIR941-5 MIR942 MIR99AHG MIRLET7D MIRLET7I MIRLET7IHG MIS12 MIS18A
MIS18BP1 MISFA MISO1 MISP MISP3 MITD1 MITF MIX23 MIXL1 MKI67 MKKS MKLN1 MKLN1-AS MKNK1 MKNK2 MKRN1 MKRN2 MKRN2OS MKRN3 MKS1 MKX MLEC MLF1 MLF1-DT MLF2
MLH1 MLH3 MLKL MLLT1 MLLT10 MLLT3 MLLT6 MLNR MLPH MLST8 MLX MLXIP MLXIPL MLYCD MMAB MMACHC MMADHC MMADHC-DT MMD MME MMEL1 MMEL1-AS1 MMGT1 MMP1 MMP11
MMP12P1 MMP14 MMP15 MMP16 MMP17 MMP2 MMP24 MMP24OS MMP25 MMP28 MMP7 MMRN1 MMRN2 MMS19 MMS22L MMUT MN1 MNAT1 MND1 MNMIP1 MNS1 MNT MNX1 MOAP1 MOB1A
MOB1B MOB2 MOB3A MOB3B MOB3C MOB4 MOCOS MOCS1 MOCS2 MOCS2-DT MOCS3 MOGAT1 MOGAT2 MOGAT3 MOGS MOK MON1A MON1B MON2 MON2-AS1 MORC1 MORC2 MORC2-AS1 MORC3 MORC4
MORF4L1 MORF4L2 MORN1 MORN2 MORN3 MORN4 MORN5 MOSMO MOSPD1 MOSPD2 MOSPD3 MOV10 MOV10L1 MOXD1 MPC1 MPC2 MPDU1 MPDU1-AS1 MPDZ MPG MPHOSPH10 MPHOSPH10P1 MPHOSPH6 MPHOSPH8 MPHOSPH9
MPI MPIG6B MPLKIP MPND MPO MPP1 MPP2 MPP3 MPP4 MPP7 MPPE1 MPPED1 MPPED2 MPRIP MPST MPV17 MPV17L MPV17L2 MPZ MPZL1 MPZL2 MPZL3 MR1 MRAP2 MRAS
MRC2 MRE11 MREG MREGP1 MRFAP1 MRFAP1L1 MRFAP1L2 MRGBP MRGPRF MRGPRG-AS1 MRGPRX1 MRGPRX12P MRI1 MRLN MRM1 MRM2 MRM3 MRNIP MRNIP-DT MRO MROH1 MROH2A MROH2B MROH5 MROH6
MROH8 MRPL1 MRPL10 MRPL11 MRPL12 MRPL13 MRPL14 MRPL15 MRPL16 MRPL17 MRPL18 MRPL19 MRPL2 MRPL20 MRPL20-AS1 MRPL21 MRPL22 MRPL23 MRPL24 MRPL27 MRPL28 MRPL3 MRPL30 MRPL32 MRPL33
MRPL34 MRPL35 MRPL36 MRPL37 MRPL38 MRPL39 MRPL4 MRPL40 MRPL41 MRPL42 MRPL43 MRPL44 MRPL45 MRPL46 MRPL47 MRPL48 MRPL49 MRPL50 MRPL51 MRPL52 MRPL53 MRPL54 MRPL55 MRPL57 MRPL57P1
MRPL58 MRPL9 MRPS10 MRPS11 MRPS12 MRPS14 MRPS15 MRPS16 MRPS17 MRPS18A MRPS18B MRPS18C MRPS2 MRPS21 MRPS22 MRPS23 MRPS24 MRPS25 MRPS26 MRPS27 MRPS28 MRPS30 MRPS30-DT MRPS31 MRPS31P5
MRPS33 MRPS34 MRPS35 MRPS5 MRPS6 MRPS7 MRPS9 MRPS9-AS1 MRRF MRS2 MRTFA MRTFB MRTO4 MS4A15 MS4A6A MS4A6E MSANTD1 MSANTD2 MSANTD2-AS1 MSANTD3 MSANTD4 MSC MSC-AS1 MSH2 MSH3
MSH4 MSH5 MSH5-SAPCD1 MSH6 MSI1 MSI2 MSL1 MSL2 MSL3 MSL3P1 MSLN MSMO1 MSMP MSN MSR1 MSRA MSRB1 MSRB3 MST1 MST1L MST1R MSTO1 MSX1 MSX2 MT-ATP6
MT-ATP8 MT-CO1 MT-CO3 MT-CYB MT-ND1 MT-ND2 MT-ND3 MT-ND4 MT-ND4L MT-ND5 MT-ND6 MT-RNR1 MT-RNR2 MT-TA MT-TC MT-TE MT-TF MT-TG MT-TH MT-TI MT-TK MT-TL1 MT-TL2 MT-TM MT-TN
MT-TP MT-TQ MT-TR MT-TS1 MT-TS2 MT-TT MT-TV MT-TW MT-TY MT1E MT1F MT1G MT1M MT1X MT2A MT3 MTA1 MTA1-DT MTA2 MTA3 MTAP MTARC1 MTARC2 MTATP6P26 MTBP
MTCH1 MTCH2 MTCL1 MTCL2 MTCL3 MTCO1P12 MTCO1P24 MTCO1P3 MTCO1P43 MTCO1P44 MTCO1P52 MTCO1P54 MTCO2P1 MTCO3P12 MTCO3P16 MTCO3P43 MTCP1 MTCYBP44 MTCYBP6 MTDH MTDHP1 MTERF1 MTERF2 MTERF3 MTERF4
MTF1 MTF2 MTFMT MTFP1 MTFR1 MTFR1L MTFR2 MTG1 MTG2 MTHFD1 MTHFD1L MTHFD1LP1 MTHFD1P1 MTHFD2 MTHFD2L MTHFR MTHFS MTHFSD MTIF2 MTIF3 MTLN MTM1 MTMR1 MTMR10 MTMR11
MTMR12 MTMR14 MTMR2 MTMR3 MTMR4 MTMR7 MTMR8 MTMR9 MTMR9LP MTNAP1 MTND2P13 MTND3P16 MTND3P25 MTND4P10 MTND5P11 MTND5P9 MTNR1A MTO1 MTOR MTPAP MTPN MTR MTRES1 MTREX MTRF1
MTRF1L MTRFR MTRR MTSS1 MTSS2 MTTP MTURN MTUS1 MTUS1-DT MTUS2 MTX1 MTX2 MTX3 MUC1 MUC12 MUC12-AS1 MUC15 MUC16 MUC20 MUC21 MUC5B MUCL1 MUCL3 MUL1 MUPP
MUS81 MUSTN1 MUTYH MVB12A MVB12B MVD MVK MVP MX1 MX2 MXD1 MXD3 MXD4 MXI1 MXRA7 MXRA8 MYADM MYB MYBBP1A MYBL1 MYBL2 MYBPC1 MYBPHL MYC MYCBP
MYCBP2 MYCBP2-AS1 MYCBPAP MYCL MYCL-AS1 MYCN MYCNOS MYD88 MYDGF MYEF2 MYEOV MYG1 MYH10 MYH11 MYH14 MYH15 MYH7B MYH9 MYH9-DT MYL11 MYL12-AS1 MYL12A MYL12B MYL2 MYL3
MYL5 MYL6 MYL6B MYL6B-AS1 MYL9 MYLIP MYLK MYLK3 MYNN MYO10 MYO15A MYO15B MYO18A MYO18B MYO19 MYO1B MYO1B-AS1 MYO1C MYO1D MYO1E MYO1F MYO1G MYO3A MYO3B-AS1 MYO5A
MYO5B MYO5C MYO6 MYO7A MYO7B MYO9A MYO9B MYOCD MYOD1 MYOF MYOM2 MYOM3 MYORG MYOZ1 MYOZ3 MYPN MYPOP MYRF MYRFL MYRIP MYSM1 MYT1 MYT1L MYZAP MZF1
MZT1 MZT2A MZT2B N4BP1 N4BP2 N4BP2L1 N4BP2L2 N4BP3 NAA10 NAA11 NAA15 NAA16 NAA20 NAA25 NAA30 NAA35 NAA38 NAA40 NAA50 NAA50P2 NAA60 NAA80 NAAA NAALAD2 NAALADL2
NAB1 NAB2 NABP1 NABP2 NACA NACA2 NACA4P NACAD NACC1 NACC2 NADK NADK2 NADSYN1 NAE1 NAF1 NAGA NAGK NAGLU NAGPA NAGPA-AS1 NAGS NAIF1 NALCN NALCN-AS1 NALF1
NALF2 NALT1 NAMPT NAMPT-AS1 NANOGP3 NANOS1 NANOS3 NANP NANS NAP1L1 NAP1L3 NAP1L4 NAP1L4P3 NAP1L6P NAPA NAPB NAPEPLD NAPG NAPRT NAPSA NARF NARF-AS2 NARS1 NARS2 NASP
NAT1 NAT10 NAT14 NAT9 NATD1 NAV1 NAV2 NAV2-AS3 NAXD NAXD-AS1 NAXE NAXEP1 NBAS NBDY NBEA NBEAL1 NBEAL2 NBEAP2 NBEAP4 NBN NBPF1 NBPF11 NBPF12 NBPF14 NBPF15
NBPF17P NBPF19 NBPF25P NBPF26 NBPF3 NBPF9 NBR1 NBR2 NCALD NCAM1 NCAM1-AS2 NCAM2 NCAPD2 NCAPD3 NCAPG NCAPG2 NCAPH NCAPH2 NCBP1 NCBP2 NCBP2AS2 NCBP2L NCBP3 NCDN NCEH1
NCF2 NCF4 NCF4-AS1 NCK1 NCK1-DT NCK2 NCKAP1 NCKAP5 NCKAP5-AS2 NCKAP5L NCKIPSD NCLN NCOA1 NCOA2 NCOA3 NCOA4 NCOA5 NCOA6 NCOA7 NCOA7-AS1 NCOR1 NCOR2 NCR1 NCR2 NCR3LG1
NCS1 NCSTN NDC1 NDC80 NDE1 NDEL1 NDFIP1 NDFIP2 NDFIP2-AS1 NDN NDNF NDOR1 NDP NDRG1 NDRG2 NDRG3 NDRG4 NDST1 NDST2 NDST3 NDUFA1 NDUFA10 NDUFA11 NDUFA12 NDUFA13
NDUFA2 NDUFA3 NDUFA3P6 NDUFA5 NDUFA6 NDUFA6-DT NDUFA7 NDUFA8 NDUFA9 NDUFAB1 NDUFAF1 NDUFAF2 NDUFAF3 NDUFAF4 NDUFAF5 NDUFAF6 NDUFAF7 NDUFAF8 NDUFB1 NDUFB10 NDUFB11 NDUFB2 NDUFB2-AS1 NDUFB3 NDUFB4
NDUFB4P10 NDUFB5 NDUFB6 NDUFB7 NDUFB8 NDUFB9 NDUFC1 NDUFC2 NDUFC2-KCTD14 NDUFS1 NDUFS2 NDUFS3 NDUFS4 NDUFS5 NDUFS6 NDUFS7 NDUFS8 NDUFV1 NDUFV1-DT NDUFV2 NDUFV2-AS1 NDUFV3 NEAT1 NEB NEBL
NECAB1 NECAB2 NECAB3 NECAP1 NECAP2 NECTIN1 NECTIN2 NECTIN3 NECTIN4 NEDD1 NEDD4 NEDD4L NEDD8 NEDD8-MDP1 NEDD9 NEFL NEFM NEGR1 NEIL1 NEIL2 NEIL3 NEK1 NEK10 NEK11 NEK2
NEK2-DT NEK3 NEK4 NEK5 NEK6 NEK7 NEK8 NEK9 NELFA NELFB NELFCD NELFE NELL1 NELL2 NEMF NEMP1 NEMP2 NEMP2-DT NENF NENFP1 NENFP3 NEO1 NEPRO-AS1 NES NET1
NETO1 NETO2 NEU1 NEU3 NEU4 NEURL1 NEURL1B NEURL2 NEURL3 NEURL4 NEUROD1 NEUROD4 NEUROD6 NEUROG2 NEUROG2-AS1 NEUROG3 NEXMIF NEXN NF1 NF2 NFASC NFAT5 NFATC1 NFATC2 NFATC2IP
NFATC3 NFATC4 NFE2 NFE2L1 NFE2L1-DT NFE2L2 NFE2L3 NFE4 NFIA NFIB NFIC NFIL3 NFIX NFKB1 NFKB2 NFKBIA NFKBIB NFKBID NFKBIE NFKBIL1 NFKBIZ NFRKB NFS1 NFU1 NFX1
NFXL1 NFYA NFYB NFYC NGDN NGEF NGF NGFR NGFR-AS1 NGLY1 NGRN NHEJ1 NHERF1 NHERF2 NHLH1 NHLRC1 NHLRC2 NHLRC3 NHP2 NHS NHSL1 NHSL2 NHSL3 NIBAN1 NIBAN2
NIBAN3 NICN1 NICOL1 NID1 NID2 NIF3L1 NIFK NIFK-AS1 NIFKP2 NIFKP3 NIM1K NIN NINJ1 NINJ2 NINJ2-AS1 NINL NIP7 NIPA1 NIPA2 NIPA2P1 NIPAL1 NIPAL2 NIPAL3 NIPAL4 NIPBL
NIPSNAP1 NIPSNAP2 NIPSNAP3A NIPSNAP3B NISCH NIT1 NIT2 NKAIN1 NKAIN2 NKAIN3 NKAIN4 NKAP NKAPD1 NKAPP1 NKD1 NKD2 NKILA NKIRAS1 NKIRAS2 NKPD1 NKRF NKTR NKX1-2 NKX2-1 NKX2-8
NKX3-1 NKX3-2 NKX6-1 NLE1 NLGN1 NLGN2 NLGN4X NLGN4Y NLK NLN NLRC5 NLRP1 NLRP11 NLRP14 NLRP2 NLRP3 NLRP4 NLRP7 NLRX1 NMB NMBR NMD3 NME1 NME1-NME2 NME2
NME3 NME4 NME5 NME6 NME7 NME8 NME9 NMNAT1 NMNAT2 NMNAT3 NMRAL1 NMRAL2P NMRK1 NMRK2 NMT1 NMT2 NMU NMUR1 NMUR2 NNMT NNT NOA1 NOAZFP NOB1 NOC2L
NOC2LP1 NOC3L NOC4L NOCT NOD1 NOD2 NODAL NOG NOL10 NOL11 NOL12 NOL3 NOL4 NOL4L NOL4L-AS1 NOL4L-DT NOL6 NOL7 NOL8 NOL9 NOLC1 NOM1 NOMO1 NOMO2 NOMO3
NONO NOP10 NOP14 NOP16 NOP2 NOP35P1 NOP53 NOP56 NOP58 NOP9 NOPCHAP1 NORAD NOS1AP NOS3 NOSIP NOSTRIN NOTCH1 NOTCH2 NOTCH2NLA NOTCH2P1 NOTCH3 NOTCH4 NOTO NOTUM NOVA1
NOVA1-DT NOVA2 NOX4 NOX5 NOXA1 NOXO1 NPAS1 NPAS2 NPAS3 NPAS4 NPAT NPB NPBWR1 NPC1 NPC2 NPDC1 NPEPPS NPEPPSP1 NPFFR1 NPFFR2 NPHP1 NPHP3 NPHP3-ACAD11 NPHP3-AS1 NPHP4
NPHS1 NPHS2 NPIPB2 NPL NPLOC4 NPM1 NPM1P52 NPM2 NPM3 NPNT NPPB NPPC NPR1 NPR2 NPR3 NPRL2 NPRL3 NPTN NPTX1 NPTX2 NPTXR NPW NPY1R NPY2R NPY5R
NQO1 NQO1-DT NQO2 NQO2-AS1 NR0B1 NR0B2 NR1D1 NR1D2 NR1H2 NR1H3 NR1I2 NR1I3 NR2C1 NR2C2 NR2C2AP NR2E1 NR2E3 NR2F1 NR2F1-AS1 NR2F2 NR2F2-AS1 NR2F6 NR3C1 NR3C2 NR4A1
NR4A1AS NR4A2 NR4A3 NR6A1 NRAD1 NRAL NRAP NRARP NRAS NRAV NRBF2 NRBP1 NRBP2 NRCAM NRDC NRDE2 NREP NREP-AS1 NREPP2 NRF1 NRG1 NRG1-IT1 NRG2 NRG3 NRG4
NRGN NRIP1 NRIP2 NRIP3 NRIP3-DT NRK NRL NRM NRN1 NRN1L NRP1 NRP2 NRROS NRSN1 NRSN2 NRSN2-AS1 NRTN NRXN1 NRXN2 NRXN3 NSA2 NSD1 NSD2 NSD3 NSDHL
NSFL1C NSG1 NSG2 NSL1 NSMAF NSMCE1 NSMCE1-DT NSMCE2 NSMCE3 NSMCE4A NSMF NSRP1 NSUN2 NSUN3 NSUN4 NSUN5 NSUN5P1 NSUN6 NSUN7 NT5C NT5C1B NT5C2 NT5C3A NT5C3B NT5DC1
NT5DC2 NT5DC3 NT5E NT5M NTAN1 NTAN1P2 NTAQ1 NTF3 NTF4 NTHL1 NTM NTM-AS3 NTMT1 NTN1 NTN3 NTN4 NTNG1 NTNG2 NTPCR NTRAS NTRK1 NTRK2 NTRK3 NTRK3-AS1 NTS
NTSR1 NUAK1 NUAK2 NUB1 NUBP1 NUBP2 NUBPL NUCB1 NUCB1-AS1 NUCB2 NUCKS1 NUCLEOLIN NUDC NUDCD1 NUDCD2 NUDCD3 NUDT1 NUDT10 NUDT11 NUDT12 NUDT13 NUDT14 NUDT15 NUDT16 NUDT16-DT
NUDT16L1 NUDT16L2P NUDT17 NUDT18 NUDT19 NUDT19P5 NUDT2 NUDT21 NUDT22 NUDT3 NUDT4 NUDT5 NUDT6 NUDT7 NUDT8 NUDT9 NUF2 NUFIP1 NUFIP2 NUMA1 NUMA1-AS1 NUMBL NUP107 NUP133 NUP153
NUP155 NUP160 NUP188 NUP205 NUP210 NUP210L NUP210P1 NUP214 NUP35 NUP37 NUP42 NUP43 NUP50 NUP50-DT NUP50P4 NUP54 NUP58 NUP62 NUP62CL NUP85 NUP88 NUP93 NUP93-DT NUP98 NUPR1
NUS1 NUSAP1 NUTF2 NUTF2P4 NUTF2P5 NUTM1 NUTM2A-AS1 NUTM2B-AS1 NVL NWD1 NXF1 NXN NXNL2 NXPE3 NXPH3 NXPH4 NXT1 NXT2 NYAP1 OAF OARD1 OAS1 OAS3 OAT OAZ1
OAZ2 OAZ3 OBI1 OBI1-AS1 OBSCN-AS1 OBSL1 OCA2 OCEL1 OCIAD1 OCIAD2 OCLN OCRL ODAD1 ODAD2 ODAD3 ODAD4 ODAM ODAPH ODC1 ODF2 ODF2L ODR4 OFD1 OGA OGDH
OGDHL OGFOD1 OGFOD2 OGFOD3 OGFR OGFR-AS1 OGFRL1 OGG1 OGT OIP5 OIP5-AS1 OLA1 OLFM1 OLFM2 OLFM3 OLFML2A OLFML2B OLFML3 OLIG1 OLIG2 OLMALINC OLR1 OMA1 ONECUT1 ONECUT2
ONECUT3 OOEP OOSP1P1 OPA1 OPA3 OPALIN OPHN1 OPLAH OPN3 OPN4 OPRD1 OPRK1 OPRL1 OPRM1 OPTN OR11L1 OR13C3 OR13C7 OR13J1 OR2AG1 OR2G6 OR2I1 OR2Q1P OR4D9 OR4F13P
OR4G3P OR4K5 OR4N5 OR51A10P OR51A2 OR51B5 OR52B2 OR56A3 OR56B1 OR5A1 OR5AC1 OR5F1 OR5M10 OR5S1P OR7E14P OR7E158P OR7E18P OR7E28P OR7E29P OR7E36P OR7E46P OR7E47P OR9A3P OR9Q1 ORAI1
ORAI2 ORAI3 ORC1 ORC2 ORC3 ORC4 ORC5 ORC6 ORMDL1 ORMDL2 ORMDL3 OS9 OSBP OSBP2 OSBPL10 OSBPL10-AS1 OSBPL11 OSBPL1A OSBPL3 OSBPL5 OSBPL6 OSBPL7 OSBPL8 OSBPL9 OSCAR
OSCP1 OSER1 OSER1-DT OSGEP OSGEPL1 OSGEPL1-AS1 OSGIN1 OSGIN2 OSM OSMR OSR1 OSR2 OST4 OSTC OSTF1 OSTM1 OTOA OTOG OTOGL OTOP2 OTOP3 OTOR OTOS OTUB1 OTUB2
OTUD1 OTUD3 OTUD4 OTUD5 OTUD6B OTUD6B-AS1 OTUD7A OTUD7B OTULIN OTULIN-DT OTULINL OTX1 OVCA2 OVCH1 OVGP1 OVOL1 OVOL1-AS1 OVOL2 OVOS2P OXA1L OXA1L-DT OXCT1 OXGR1 OXLD1 OXNAD1
OXR1 OXSM OXSR1 OXTR P2RX2 P2RX4 P2RX5 P2RX5-TAX1BP3 P2RX6 P2RX7 P2RY1 P2RY10 P2RY11 P2RY2 P2RY6 P3H1 P3H2 P3H2-AS1 P3H3 P3H4 P4HA1 P4HA2 P4HA3 P4HB P4HTM
PA2G4 PAAF1 PABIR1 PABIR2 PABIR3 PABPC1 PABPC1L PABPC4 PABPC4L PABPC5 PABPC5-AS1 PABPN1 PACC1 PACRG PACRG-AS1 PACRGL PACS1 PACS2 PACSIN1 PACSIN2 PACSIN3 PADI1 PADI2 PADI4 PAF1
PAFAH1B1 PAFAH1B2 PAFAH1B2P2 PAFAH1B3 PAFAH2 PAG1 PAGE5 PAGR1 PAH PAICS PAIP1 PAIP2 PAIP2B PAK1 PAK1IP1 PAK2 PAK3 PAK4 PAK5 PALB2 PALD1 PALLD PALM PALM2 PALM2AKAP2
PALM3 PALMD PALS1 PALS2 PAM PAM16 PAMR1 PAN2 PAN3 PANK1 PANK1-AS1 PANK2 PANK3 PANK4 PANO1 PANX1 PANX2 PAOX PAPLN PAPOLA PAPOLG PAPPA PAPSS1 PAPSS2 PAQR3
PAQR4 PAQR5 PAQR5-DT PAQR6 PAQR8 PAQR9 PAQR9-AS1 PARAIL PARD3 PARD3B PARD6A PARD6B PARD6G PARD6G-AS1 PARG PARGP1 PARK7 PARL PARLP1 PARM1 PARN PARP1 PARP10 PARP11 PARP12
PARP14 PARP15 PARP16 PARP2 PARP3 PARP4 PARP4P3 PARP6 PARP8 PARP9 PARPBP PARS2 PART1 PARVA PARVB PARVG PASK PATJ PATL1 PATL1-DT PATL2 PATZ1 PAWR PAWRP1 PAX1
PAX3 PAX5 PAX6 PAX8 PAX8-AS1 PAX9 PAXBP1 PAXBP1-AS1 PAXIP1 PAXIP1-DT PBDC1 PBK PBLD PBRM1 PBX1 PBX2 PBX3 PBX4 PBXIP1 PC PCARE PCAT19 PCAT7 PCBD1 PCBD2
PCBP1 PCBP1-AS1 PCBP2 PCBP3 PCBP4 PCCA PCCB PCDH1 PCDH10 PCDH10-DT PCDH11X PCDH11Y PCDH12 PCDH15 PCDH17 PCDH18 PCDH19 PCDH20 PCDH7 PCDH8 PCDH9 PCDHA13 PCDHA7 PCDHAC1 PCDHAC2
PCDHB1-AS1 PCDHB16 PCDHB2 PCDHB4 PCDHB7 PCDHB8 PCDHB9 PCDHGA10 PCDHGA11 PCDHGA12 PCDHGA3 PCDHGA6 PCDHGA7 PCDHGA9 PCDHGB1 PCDHGB2 PCDHGB4 PCDHGB5 PCDHGC3 PCDHGC4 PCDHGC5 PCED1A PCED1B PCED1CP PCF11
PCGF1 PCGF2 PCGF3 PCGF3-AS1 PCGF5 PCGF6 PCID2 PCIF1 PCK1 PCK2 PCLAF PCLO PCM1 PCMT1 PCMTD1 PCMTD2 PCNA PCNAP4 PCNP PCNT PCNX1 PCNX2 PCNX3 PCNX4 PCNX4-DT
PCOLCE PCOLCE-AS1 PCOLCE2 PCOTH PCP4 PCP4L1 PCSK1 PCSK1N PCSK2 PCSK4 PCSK5 PCSK6 PCSK6-AS1 PCSK7 PCSK9 PCTP PCYOX1 PCYOX1L PCYT1A PCYT1B PCYT2 PDAP1 PDCD1 PDCD10 PDCD11
PDCD2 PDCD2L PDCD4 PDCD5 PDCD6 PDCD6IP PDCD6IPP2 PDCD7 PDCL PDCL2P2 PDCL3 PDE11A PDE1B PDE1C PDE2A PDE2A-AS1 PDE3A PDE3B PDE4A PDE4B PDE4C PDE4D PDE4D-AS1 PDE4DIP PDE4DIPP6
PDE5A PDE6B PDE6D PDE7A PDE7B PDE7B-AS1 PDE8A PDE9A PDF PDGFA PDGFA-DT PDGFB PDGFC PDGFD PDGFRA PDGFRB PDGFRL PDHA1 PDHB PDHX PDIA3 PDIA4 PDIA5 PDIA6 PDIK1L
PDK1 PDK2 PDK3 PDK4 PDLIM1 PDLIM2 PDLIM3 PDLIM4 PDLIM5 PDLIM7 PDP1 PDP2 PDPK1 PDPN PDPR PDPR2P PDRG1 PDS5A PDS5B PDSS1 PDSS2 PDX1 PDXDC1 PDXDC2P PDXDC2P-NPIPB14P
PDXK PDXP PDXP-DT PDZD11 PDZD2 PDZD4 PDZD7 PDZD8 PDZD9 PDZK1 PDZK1IP1 PDZPH1P PDZRN3 PEA15 PEAK1 PEAK3 PEAR1 PEBP4 PECAM1 PECR PEDS1 PEDS1-UBE2V1 PEF1 PEG10 PEG13
PEG3 PELATON PELI1 PELI2 PELI3 PELO PELO-AS1 PELP1 PELP1-DT PEMT PENK PENK-AS1 PEPD PER1 PER2 PER3 PERM1 PERP PES1 PET100 PET117 PEX1 PEX10 PEX11A PEX11B
PEX11G PEX12 PEX13 PEX14 PEX16 PEX19 PEX2 PEX26 PEX3 PEX39 PEX5 PEX5L PEX5L-AS2 PEX6 PEX7 PFAS PFDN1 PFDN2 PFDN4 PFDN5 PFDN6 PFKFB2 PFKFB3 PFKFB3-AS1 PFKFB4
PFKL PFKM PFKP PFN1 PFN2 PFN3 PFN4 PGAM1 PGAM1P13 PGAM5 PGAP1 PGAP2 PGAP3 PGAP4 PGAP6 PGBD1 PGBD2 PGBD4 PGBD5 PGCKA1 PGD PGDP1 PGF PGGHG PGGT1B
PGK1 PGK2 PGLS PGLS-DT PGLYRP2 PGLYRP4 PGM1 PGM2 PGM2L1 PGM3 PGM5 PGM5P2 PGM5P3-AS1 PGP PGPEP1 PGR PGRMC1 PGRMC2 PGS1 PHACTR1 PHACTR2 PHACTR3 PHACTR4 PHAF1 PHAX
PHB1 PHB2 PHC1 PHC2 PHC3 PHETA1 PHETA2 PHF1 PHF10 PHF11 PHF12 PHF13 PHF14 PHF19 PHF2 PHF20 PHF20L1 PHF21A PHF21B PHF23 PHF24 PHF3 PHF5A PHF6 PHF7
PHF8 PHGDH PHGR1 PHIP PHKA1 PHKA2 PHKB PHKG1 PHKG2 PHLDA1 PHLDA1-AS1 PHLDA2 PHLDA3 PHLDB1 PHLDB2 PHLDB3 PHLPP1 PHLPP2 PHOSPHO1 PHOSPHO2 PHOX2B PHPT1 PHRF1 PHTF1 PHTF2
PHYH PHYHD1 PHYHIP PHYHIPL PHYKPL PI16 PI4K2A PI4K2B PI4KA PI4KB PIANP PIAS1 PIAS2 PIAS3 PIAS4 PIBF1 PICALM PICART1 PICK1 PICSAR PID1 PIDD1 PIERCE1 PIERCE2 PIEZO1
PIEZO2 PIF1 PIGA PIGB PIGBOS1 PIGC PIGF PIGG PIGH PIGK PIGL PIGM PIGN PIGO PIGO-AS1 PIGP PIGPP4 PIGQ PIGS PIGT PIGU PIGV PIGW PIGX PIGZ
PIH1D1 PIH1D2 PIK3AP1 PIK3C2A PIK3C2B PIK3C2G PIK3C3 PIK3CA PIK3CA-DT PIK3CB PIK3CD PIK3CD-AS1 PIK3CD-AS2 PIK3CG PIK3IP1 PIK3R1 PIK3R2 PIK3R3 PIK3R4 PIK3R5 PIK3R5-DT PIK3R6 PIKFYVE PILRA PIM1
PIM2 PIM3 PIMREG PIN1 PIN1-DT PIN4 PINK1 PINLYP PINX1 PIP4K2A PIP4K2B PIP4K2C PIP4P1 PIP4P2 PIP5K1A PIP5K1B PIP5K1C PIP5KL1 PIPOX PIR PISD PITHD1 PITPNA PITPNA-AS1 PITPNB
PITPNC1 PITPNM1 PITPNM2 PITPNM3 PITRM1 PITX1 PITX1-AS1 PITX2 PITX3 PIWIL1 PIWIL2 PIWIL4 PIWIL4-AS1 PJA1 PJA2 PJVK PKD1 PKD1L1 PKD1L2 PKD1L3 PKD1P6 PKD2 PKD2L2 PKDCC PKHD1L1
PKIA PKIB PKIG PKLR PKM PKMP3 PKMYT1 PKN1 PKN2 PKN3 PKNOX1 PKNOX2 PKNOX2-DT PKP1 PKP2 PKP3 PKP4 PKP4-AS1 PLA2G10P1 PLA2G12A PLA2G15 PLA2G1B PLA2G4A PLA2G4B PLA2G4C
PLA2G4D PLA2G4E PLA2G4E-AS1 PLA2G4F PLA2G6 PLA2G7 PLA2R1 PLAA PLAAT1 PLAAT3 PLAAT4 PLAAT5 PLAC1 PLAC8 PLAC8L1 PLAC9 PLAC9P1 PLAG1 PLAGL1 PLAGL2 PLAT PLAU PLAUR PLBD1 PLBD1-AS1
PLBD2 PLCB2 PLCB3 PLCB4 PLCD1 PLCD3 PLCD4 PLCG1 PLCG1-AS1 PLCH1 PLCH2 PLCL1 PLCL2 PLCXD1 PLCXD2 PLCXD3 PLD1 PLD2 PLD3 PLD5 PLD6 PLEC PLEK2 PLEKHA1 PLEKHA2
PLEKHA3 PLEKHA4 PLEKHA5 PLEKHA6 PLEKHA7 PLEKHA8 PLEKHA8P1 PLEKHB1 PLEKHB2 PLEKHB2P1 PLEKHD1 PLEKHF1 PLEKHF2 PLEKHG1 PLEKHG2 PLEKHG3 PLEKHG4 PLEKHG5 PLEKHG6 PLEKHH1 PLEKHH2 PLEKHH3 PLEKHJ1 PLEKHM1 PLEKHM1P1
